Organism: Homo sapiens
Source: miEAA, miRPathDB GO Biological process mature

microRNAs (11):
hsa-miR-101-3p hsa-miR-125b-5p hsa-miR-126-3p hsa-miR-152-3p hsa-miR-21-5p hsa-miR-26a-5p hsa-miR-29b-3p hsa-miR-324-3p hsa-miR-451a hsa-miR-503-5p hsa-miR-646

microRNA set: phosphatidylinositol biosynthetic process
